Gene set: 20068076-SuppTable9c
Species: Homo sapiens
Database: Harmonizome dataset GeneSigDB Published Gene Signatures
Study: PMID:20068076
Link: http://genesigdb.org/genesigdb/signaturedetail.jsp?signatureId=20068076-SuppTable9c
Set type: PubMedID
Association: gene-PubMedID associations by PubMedID of publication reporting gene signature
Measurement: association by data aggregation

Genes (10):
- MIR107 (microRNA 107)
- MIR98 (microRNA 98)
- MIR206 (microRNA 206)
- MIR34C (microRNA 34c)
- MIR449A (microRNA 449a)
- MIR564 (microRNA 564)
- MIR103A1 (microRNA 103a-1)
- MIR92B (microRNA 92b)
- MIR222 (microRNA 222)
- MIR34B (microRNA 34b)
